Organism: Homo sapiens
Source: Human Phenotype Ontology gene annotations

Genes with this phenotype in their diseases (105):
- OPA1 (OPA1 mitochondrial dynamin like GTPase): optic atrophy with or without deafness, ophthalmoplegia, myopathy, ataxia, and neuropathy (OMIM:125250); autosomal dominant optic atrophy, classic form (OMIM:165500, 5%)
- IARS2 (isoleucyl-tRNA synthetase 2, mitochondrial): cataract-growth hormone deficiency-sensory neuropathy-sensorineural hearing loss-skeletal dysplasia syndrome (OMIM:616007)
- CHD8 (chromodomain helicase DNA binding protein 8): 14q11.2 microduplication syndrome (ORPHA:261229, occasional)
- TTR (transthyretin): amyloidosis, hereditary systemic 1 (OMIM:105210, 1/4)
- SUPT16H (SPT16 homolog, facilitates chromatin remodeling subunit): 14q11.2 microduplication syndrome (ORPHA:261229, occasional)
- TPP1 (tripeptidyl peptidase 1): Childhood-onset autosomal recessive slowly progressive spinocerebellar ataxia (ORPHA:284324, frequent)
- DAGLA (diacylglycerol lipase alpha): benign paroxysmal tonic upgaze of childhood with ataxia (OMIM:168885, 3/7)
- ANO10 (anoctamin 10): Adult-onset autosomal recessive cerebellar ataxia (ORPHA:284289, occasional)
- GCH1 (GTP cyclohydrolase 1): Autosomal dominant dopa-responsive dystonia (ORPHA:98808, occasional)
- NEDD4L (NEDD4 like E3 ubiquitin protein ligase): periventricular nodular heterotopia 7 (OMIM:617201, 1/7)
- PLP1 (proteolipid protein 1): Pelizaeus-Merzbacher disease in female carriers (ORPHA:280229, occasional)
- HPS6 (HPS6 biogenesis of lysosomal organelles complex 2 subunit 3): Hermansky-Pudlak syndrome 6 (OMIM:614075, 2/4)
- MARS2 (methionyl-tRNA synthetase 2, mitochondrial): spastic ataxia 3 (OMIM:611390, 24/54); Autosomal recessive spastic ataxia with leukoencephalopathy (ORPHA:314603, frequent)
- GMPPA (GDP-mannose pyrophosphorylase A): alacrima, achalasia, and impaired intellectual development syndrome (OMIM:615510, 2/2)
- BLOC1S3 (biogenesis of lysosomal organelles complex 1 subunit 3): Hermansky-Pudlak syndrome 8 (OMIM:614077)
- LYST (lysosomal trafficking regulator): Chédiak-Higashi syndrome (ORPHA:167, occasional)
- NDUFS2 (NADH:ubiquinone oxidoreductase core subunit S2): mitochondrial complex I deficiency, nuclear type 6 (OMIM:618228, 2/6)
- KIF5A (kinesin family member 5A): myoclonus, intractable, neonatal (OMIM:617235, 1/2)
- TMEM106B (transmembrane protein 106B): leukodystrophy, hypomyelinating, 16 (OMIM:617964, 1/4)
- SLC18A3 (solute carrier family 18 member A3): congenital myasthenic syndrome 21 (OMIM:617239, 1/2)
- NDUFAF2 (NADH:ubiquinone oxidoreductase complex assembly factor 2): mitochondrial complex I deficiency, nuclear type 10 (OMIM:618233, 1/1)
- SURF1 (SURF1 cytochrome c oxidase assembly factor): Charcot-Marie-Tooth disease type 4K (OMIM:616684)
- GBA1 (glucosylceramidase beta 1): Gaucher disease-ophthalmoplegia-cardiovascular calcification syndrome (OMIM:231005)
- TBC1D24 (TBC1 domain family member 24): Rolandic epilepsy-paroxysmal exercise-induced dystonia-writer's cramp syndrome (OMIM:608105); Rolandic epilepsy-paroxysmal exercise-induced dystonia-writer's cramp syndrome (ORPHA:163727, frequent)
- IMPDH2 (inosine monophosphate dehydrogenase 2): Autosomal dominant dopa-responsive dystonia (ORPHA:98808, occasional)
- MPV17 (mitochondrial inner membrane protein MPV17): mitochondrial DNA depletion syndrome 6 (hepatocerebral type) (OMIM:256810, 1/4)
- PET100 (PET100 cytochrome c oxidase chaperone): mitochondrial complex IV deficiency, nuclear type 12 (OMIM:619055, 1/10)
- FRMD7 (FERM domain containing 7): nystagmus 1, congenital, X-linked (OMIM:310700)
- ALG13 (ALG13 UDP-N-acetylglucosaminyltransferase subunit): developmental and epileptic encephalopathy, 36 (OMIM:300884, 1/1)
- HPS4 (HPS4 biogenesis of lysosomal organelles complex 3 subunit 2): Hermansky-Pudlak syndrome 4 (OMIM:614073)
- TAF2 (TATA-box binding protein associated factor 2): Microcephaly-thin corpus callosum-intellectual disability syndrome (ORPHA:397951, occasional)
- KCNV2 (potassium voltage-gated channel modifier subfamily V member 2): cone dystrophy with supernormal rod response (OMIM:610356)
- UGGT1 (UDP-glucose glycoprotein glucosyltransferase 1): Congenital disorder of glycosylation, type IICC (OMIM:621381, 1/2)
- GATA3 (GATA binding protein 3): hypoparathyroidism-deafness-renal disease syndrome (OMIM:146255, 1/1)
- POLR3B (RNA polymerase III subunit B): leukodystrophy, hypomyelinating, 8, with or without oligodontia and/or hypogonadotropic hypogonadism (OMIM:614381, 2/4)
- IDH1 (isocitrate dehydrogenase (NADP(+)) 1): Metaphyseal chondromatosis with D-2-hydroxyglutaric aciduria (ORPHA:99646, occasional)
- AP3B1 (adaptor related protein complex 3 subunit beta 1): Hermansky-Pudlak syndrome 2 (OMIM:608233, 1/1)
- EXOSC9 (exosome component 9): pontocerebellar hypoplasia, type 1D (OMIM:618065, 1/3)
- NMNAT1 (nicotinamide nucleotide adenylyltransferase 1): Leber congenital amaurosis 9 (OMIM:608553, 1/11)
- LARGE1 (LARGE xylosyl- and glucuronyltransferase 1): muscular dystrophy-dystroglycanopathy type B6 (OMIM:608840, 1/1)
- IQSEC2 (IQ motif and Sec7 domain ArfGEF 2): Severe intellectual disability-progressive postnatal microcephaly-midline stereotypic hand movements syndrome (ORPHA:397933, occasional)
- RAB3A (RAB3A, member RAS oncogene family): Spinocerebellar ataxia 52 (OMIM:621535, 8/8)
- CCT3 (chaperonin containing TCP1 subunit 3): neurodevelopmental disorder with speech or visual impairment and brain hypomyelination (OMIM:621034, 1/1)
- MMADHC (metabolism of cobalamin associated D): methylmalonic aciduria and homocystinuria type cblD (OMIM:277410, 1/1)
- NOTCH3 (notch receptor 3): autosomal recessive cerebral arteriopathy with subcortical infarcts and leukoencephalopathy 1 (OMIM:621295, 1/1)
- PPP2R5C (protein phosphatase 2 regulatory subunit B'gamma): Houge-Janssens syndrome 4 (OMIM:621185, 1/3)
- ITPR1 (inositol 1,4,5-trisphosphate receptor type 1): spinocerebellar ataxia type 29 (OMIM:117360, 1/1)
- PDGFRB (platelet derived growth factor receptor beta): basal ganglia calcification, idiopathic, 4 (OMIM:615007, 1/13)
- ALDH18A1 (aldehyde dehydrogenase 18 family member A1): Autosomal dominant spastic paraplegia type 9A (ORPHA:447753, occasional)
- EEFSEC (eukaryotic elongation factor, selenocysteine-tRNA specific): neurodevelopmental disorder with progressive spasticity and brain abnormalities (OMIM:621102, 2/2)
- MRPL12 (mitochondrial ribosomal protein L12): combined oxidative phosphorylation deficiency 45 (OMIM:618951, 1/1)
- COX15 (cytochrome c oxidase assembly factor COX15): cardioencephalomyopathy, fatal infantile, due to cytochrome c oxidase deficiency 2 (OMIM:615119, 1/1)
- PSAP (prosaposin): Gaucher disease due to saposin C deficiency (OMIM:610539, 1/1)
- TRAPPC6B (trafficking protein particle complex subunit 6B): neurodevelopmental disorder with microcephaly, epilepsy, and brain atrophy (OMIM:617862, 3/6)
- MAB21L1 (mab-21 like 1): cerebellar, ocular, craniofacial, and genital syndrome (OMIM:618479); Cerebello-oculo-facio-genital syndrome (ORPHA:495875, very frequent)
- ATP13A2 (ATPase cation transporting 13A2): Autosomal recessive spastic paraplegia type 78 (ORPHA:513436, frequent)
- SPTBN2 (spectrin beta, non-erythrocytic 2): Spectrin-associated autosomal recessive cerebellar ataxia (ORPHA:352403, occasional)
- AIFM1 (apoptosis inducing factor mitochondria associated 1): Leukoencephalopathy-spondyloepimetaphyseal dysplasia syndrome (ORPHA:83629, occasional)
- UBA5 (ubiquitin like modifier activating enzyme 5): spinocerebellar ataxia, autosomal recessive 24 (OMIM:617133, 2/2)
- HARS1 (histidyl-tRNA synthetase 1): Usher syndrome type 3B (OMIM:614504, 3/3)
- RBL2 (RB transcriptional corepressor like 2): Brunet-Wagner neurodevelopmental syndrome (OMIM:619690, 1/2)
- HPS5 (HPS5 biogenesis of lysosomal organelles complex 2 subunit 2): Hermansky-Pudlak syndrome 5 (OMIM:614074)
- TTBK2 (tau tubulin kinase 2): Spinocerebellar ataxia type 11 (ORPHA:98767, very frequent)
- FDXR (ferredoxin reductase): multiple mitochondrial dysfunctions syndrome 9B (OMIM:620887, 2/2)
- PEX1 (peroxisomal biogenesis factor 1): peroxisome biogenesis disorder 1A (Zellweger) (OMIM:214100, 1/1)
- PEX5 (peroxisomal biogenesis factor 5): rhizomelic chondrodysplasia punctata type 5 (OMIM:616716, 1/4)
- KIF1C (kinesin family member 1C): Autosomal spastic paraplegia type 58 (ORPHA:397946, frequent); spastic ataxia 2 (OMIM:611302, 5/6)
- KCNH1 (potassium voltage-gated channel subfamily H member 1): Zimmermann-Laband syndrome 1 (OMIM:135500, 1/6)
- CWF19L1 (CWF19 like cell cycle control factor 1): Autosomal recessive cerebellar ataxia due to CWF19L1 deficiency (ORPHA:453521, frequent)
- ERLIN2 (ER lipid raft associated 2): Autosomal spastic paraplegia type 18 (ORPHA:209951, occasional)
- NFIX (nuclear factor I X): 19p13.3 microduplication syndrome (ORPHA:447980, occasional)
- NSUN2 (NOP2/Sun RNA methyltransferase 2): intellectual developmental disorder, autosomal recessive 5 (OMIM:611091, 1/3)
- PEX16 (peroxisomal biogenesis factor 16): peroxisome biogenesis disorder 8B (OMIM:614877, 1/4)
- COQ5 (coenzyme Q5, methyltransferase): coenzyme q10 deficiency, primary, 9 (OMIM:619028, 3/3)
- GRM6 (glutamate metabotropic receptor 6): congenital stationary night blindness 1B (OMIM:257270, 1/3)
- ZNF408 (zinc finger protein 408): exudative vitreoretinopathy 6 (OMIM:616468, 2/6)
- CACNA1G (calcium voltage-gated channel subunit alpha1 G): spinocerebellar ataxia type 42 (OMIM:616795)
- TMEM126A (transmembrane protein 126A): autosomal recessive optic atrophy, OPA7 type (OMIM:612989, occasional)
- ATG5 (autophagy related 5): spinocerebellar ataxia, autosomal recessive 25 (OMIM:617584, 2/2)
- STUB1 (STIP1 homology and U-box containing protein 1): Autosomal recessive cerebellar ataxia due to STUB1 deficiency (ORPHA:412057, occasional)
- LMNB1 (lamin B1): Autosomal dominant primary microcephaly (ORPHA:2514, occasional)
- DAB1 (DAB adaptor protein 1): Spinocerebellar ataxia type 37 (ORPHA:363710, frequent)
- NR4A2 (nuclear receptor subfamily 4 group A member 2): Autosomal dominant dopa-responsive dystonia (ORPHA:98808, occasional)
- PIGL (phosphatidylinositol glycan anchor biosynthesis class L): CHIME syndrome (OMIM:280000, 1/2)
- DEPDC5 (DEP domain containing 5, GATOR1 subcomplex subunit): developmental and epileptic encephalopathy 111 (OMIM:620504, 1/1)
- EXOSC5 (exosome component 5): cerebellar ataxia, brain abnormalities, and cardiac conduction defects (OMIM:619576, 3/3)
- KLC4 (kinesin light chain 4): early-childhood-onset neurodegeneration with retinitis pigmentosa, sensorineural hearing loss, and demyelinating peripheral neuropathy (OMIM:621129, 1/2)
- AHR (aryl hydrocarbon receptor): foveal hypoplasia 3 (OMIM:620958, 3/3)
- HPS3 (HPS3 biogenesis of lysosomal organelles complex 2 subunit 1): Hermansky-Pudlak syndrome 3 (OMIM:614072)
- GPR143 (G protein-coupled receptor 143): nystagmus 6, congenital, X-linked (OMIM:300814, 5/6)
- CNKSR2 (connector enhancer of kinase suppressor of Ras 2): intellectual developmental disorder, X-linked, syndromic, Houge type (OMIM:301008, 1/1)
- DPP6 (dipeptidyl peptidase like 6): Autosomal dominant primary microcephaly (ORPHA:2514, occasional)
- SPTBN4 (spectrin beta, non-erythrocytic 4): neurodevelopmental disorder with hypotonia, neuropathy, and deafness (OMIM:617519, 2/5)
- SLC35B2 (solute carrier family 35 member B2): leukodystrophy, hypomyelinating, 26, with chondrodysplasia (OMIM:620269, 1/2)
- XRCC1 (X-ray repair cross complementing 1): spinocerebellar ataxia, autosomal recessive 26 (OMIM:617633, 1/1)
- SNIP1 (Smad nuclear interacting protein 1): psychomotor retardation, epilepsy, and craniofacial dysmorphism (OMIM:614501)
- KDM6B (lysine demethylase 6B): neurodevelopmental disorder with coarse facies and mild distal skeletal abnormalities (OMIM:618505, 1/1)
- SIX6 (SIX homeobox 6): colobomatous optic disc-macular atrophy-chorioretinopathy syndrome (OMIM:212550)
- DNM1L (dynamin 1L): encephalopathy, lethal, due to defective mitochondrial peroxisomal fission 1 (OMIM:614388, 1/1)
- GRID2 (glutamate ionotropic receptor delta type subunit 2): autosomal recessive spinocerebellar ataxia 18 (OMIM:616204, 3/4); Autosomal recessive congenital cerebellar ataxia due to GRID2 deficiency (ORPHA:363432, frequent)
- FA2H (fatty acid 2-hydroxylase): Fatty acid hydroxylase-associated neurodegeneration (ORPHA:329308, frequent)
- ASH1L (ASH1 like histone lysine methyltransferase): intellectual developmental disorder, autosomal dominant 52 (OMIM:617796, 1/1)
- ALX4 (ALX homeobox 4): frontonasal dysplasia with alopecia and genital anomaly (OMIM:613451, 1/2)
- COL18A1 (collagen type XVIII alpha 1 chain): Knobloch syndrome 1 (OMIM:267750, 1/2)
- HMX1 (H6 family homeobox 1): oculoauricular syndrome (OMIM:612109, 1/3)

Further genes annotated to more specific terms (26):
- ADAR (adenosine deaminase RNA specific)
- ARHGEF2 (Rho/Rac guanine nucleotide exchange factor 2)
- ATP1A2 (ATPase Na+/K+ transporting subunit alpha 2)
- BEAN1 (brain expressed associated with NEDD4 1)
- BRAT1 (BRCA1 associated ATM activator 1)
- CACNA1A (calcium voltage-gated channel subunit alpha1 A)
- CNGB3 (cyclic nucleotide gated channel subunit beta 3)
- FASTKD5 (FASTK mitochondrial RNA regulator 5)
- FGF14 (fibroblast growth factor 14)
- GRIK2 (glutamate ionotropic receptor kainate type subunit 2)
- GRM1 (glutamate metabotropic receptor 1)
- IFT140 (intraflagellar transport 140)
- KCND3 (potassium voltage-gated channel subfamily D member 3)
- LRP5 (LDL receptor related protein 5)
- MRE11 (MRE11 double strand break repair nuclease)
- MT-ATP6 (mitochondrially encoded ATP synthase 6)
- NUP54 (nucleoporin 54)
- NUP62 (nucleoporin 62)
- PAX7 (paired box 7)
- PRRT2 (proline rich transmembrane protein 2)
- SACS (sacsin molecular chaperone)
- SCN1A (sodium voltage-gated channel alpha subunit 1)
- SOX3 (SRY-box transcription factor 3)
- SYT14 (synaptotagmin 14)
- THG1L (tRNA-histidine guanylyltransferase 1 like)
- UROC1 (urocanate hydratase 1)

Phenotype: Horizontal nystagmus
Nystagmus consisting of horizontal to-and-fro eye movements.
Identifier: HP:0000666
Synonyms: Nystagmus, horizontal
Parent terms: is a Nystagmus
Child terms with annotated genes: Horizontal jerk nystagmus (3); Horizontal pendular nystagmus (9); Congenital horizontal nystagmus (2); Gaze-evoked horizontal nystagmus (19)
